Organism: Homo sapiens
Source: Enrichr library BioPlex 2017
Set type: proteins that physically interact with the named protein or belong to its complex
Resource: http://bioplex.hms.harvard.edu/

Genes (15):
- APLNR (apelin receptor)
- SPDEF (SAM pointed domain containing ETS transcription factor)
- LGALS3 (galectin 3)
- RETREG3 (reticulophagy regulator family member 3)
- KDELR3 (KDEL endoplasmic reticulum protein retention receptor 3)
- SLC4A8 (solute carrier family 4 member 8)
- SRARP (steroid receptor associated and regulated protein)
- XPR1 (xenotropic and polytropic retrovirus receptor 1)
- ATP2B2 (ATPase plasma membrane Ca2+ transporting 2)
- PTGIR (prostaglandin I2 receptor)
- PTH1R (parathyroid hormone 1 receptor)
- SLC39A8 (solute carrier family 39 member 8)
- LGALS8 (galectin 8)
- LGALS9C (galectin 9C)
- GPR21 (G protein-coupled receptor 21)

Gene list: SLC4A2
